# Heat shock protein 70 chaperones (HSP70)

Organism: Drosophila melanogaster
Source: FlyBase gene groups

Members (13):
- CG7182 (uncharacterized protein)
- Hsc70-1 (Heat shock protein 70 cognate 1)
- Hsc70-2 (Heat shock protein 70 cognate 2)
- Hsc70-3 (Heat shock protein 70 cognate 3)
- Hsc70-4 (Heat shock protein 70 cognate 4)
- Hsc70-5 (Heat shock protein 70 cognate 5)
- Hsp68 (Heat shock protein 68)
- Hsp70Aa (Heat shock protein 70 Aa)
- Hsp70Ab (Heat shock protein 70 Ab)
- Hsp70Ba (Heat shock protein 70 Ba)
- Hsp70Bb (Heat shock protein 70 Bb)
- Hsp70Bbb (Heat shock protein 70 Bbb)
- Hsp70Bc (Heat shock protein 70 Bc)

Identifier: FBgg0000497
Parent terms: subgroup of Atp-dependent protein folding chaperones (PFC); subgroup of Heat shock proteins (HSP)
